# celecoxib

Organism: Homo sapiens
Source: DSigDB
Evidence: PubChem bioassay activity

Targets (11):
- CYP3A4 (cytochrome P450 family 3 subfamily A member 4): Potency 15.8489 uM
- ESR1 (estrogen receptor 1): Potency 7.4978 uM; Ratio Potency (uM) 23.8911 uM; Potency 23.8911 uM; Potency 54.941 uM
- NR3C1 (nuclear receptor subfamily 3 group C member 1)
- MC4R (melanocortin 4 receptor)
- CYP19A1 (cytochrome P450 family 19 subfamily A member 1): Potency 29.8493 uM; Potency 30.5133 uM
- PTGER2 (prostaglandin E receptor 2): Active Concentration 20.0 uM
- NR1I2 (nuclear receptor subfamily 1 group I member 2): Potency 5.6234 uM
- PLA2G7 (phospholipase A2 group VII)
- OPRM1 (opioid receptor mu 1)
- NFE2L2 (NFE2 like bZIP transcription factor 2): Ratio Potency (uM) 13.6854 uM; Ratio Potency (uM) 14.859 uM; Potency 26.6011 uM; Potency 66.8242 uM
- AR (androgen receptor): Potency 23.9145 uM; Potency 60.882 uM; Potency 68.5896 uM
